retrograde transport, plasma membrane to Golgi
Canis lupus familiaris, Gene Ontology annotations

The directed movement of substances from the plasma membrane back to the trans-Golgi network, mediated by vesicles.

Identifier: GO:0035526
Parent terms: is a vesicle-mediated transport
Aspect: biological process
Evidence codes: IEA electronic annotation

Genes annotated directly (1):
- USP6NL (USP6 N-terminal like): involved in, IEA
